Organism: Nakaseomyces glabratus CBS 138
Source: Gene Ontology annotations
Aspect: molecular function
Evidence codes: IEA electronic annotation

Genes annotated directly (2):
- CAGL0D02002g: enables, IEA
- HOG1 (mitogen-activated protein kinase HOG1): enables, IEA

Further genes annotated to more specific terms (2):
CAGL0I08349g CAGL0H10318g

GO term: RNA polymerase II CTD heptapeptide repeat kinase activity
Catalysis of the reaction: ATP + RNA polymerase II large subunit CTD heptapeptide repeat (consensus YSPTSPS) = ADP + H+ + phosphorylated RNA polymerase II.
Identifier: GO:0008353
Synonyms: RNA polymerase II carboxy-terminal domain kinase activity
Parent terms: is a protein serine/threonine kinase activity; is a RNA polymerase II CTD heptapeptide repeat modifying activity
Child terms with annotated genes: RNA polymerase II CTD heptapeptide repeat S2 kinase activity (1); RNA polymerase II CTD heptapeptide repeat S5 kinase activity (2)
